Organism: Homo sapiens
Source: DSigDB
Evidence: PubChem bioassay activity

Targets (2):
- CYP1A2 (cytochrome P450 family 1 subfamily A member 2)
- CYP2C9 (cytochrome P450 family 2 subfamily C member 9): Potency 12.5893 uM

Compound: 3-aminobenzamide
